Gene set: Hospital discharge usual place of residence with relatives 41248 1001
Species: Homo sapiens
Database: Enrichr library UK Biobank GWAS v1
Set type: genes mapped to variants associated with a trait
Resource: https://www.ukbiobank.ac.uk/tag/gwas/

Genes (75):
TINAG, CDYL, EPHA6, CTNND2, SASH1, TNFRSF11B, PTPRD, ABCC11, COL19A1, TRIQK, FAM78B, ZMPSTE24, MTA3, SLIT3, DEFB131A, ACKR3, MTX2, CBLB, TECRL, CSF2RB, UQCRFS1, CAST, SLC19A4P, CLNK, ARHGAP28,
TRPM3, TTC28, EFNA5, FARP1, USPL1, DYNC1LI1, NECAP1, ACO1, C5orf46, NUDT12, IGFBP7, FAM13A, SLC8A1, CDH18, TENM1, LARP1, SERPINA6, TBXAS1, KIF20B, SLC17A9, AFF2, LINGO2, CASK, CDH6, FAM193A,
TUBE1, ZNF518B, SGIP1, LRATD2, DEPTOR, LAMA2, CBLN1, RNGTT, CXCL13, HHAT, RBFOX1, JMY, ZNRF3, CDKL4, CRYGB, RIPOR1, STPG2, SLC9A2, DOK5, SPAG1, SPSB4, TAF2, DRP2, SOWAHD, PABPC4L
